# dentin dysplasia type IA

Organism: Rattus norvegicus
Source: Alliance of Genome Resources disease annotations
Evidence codes: IEA electronic annotation

A dentin dysplasia characterized by oligodontia, microdontia with very globular and malformed teeth and incisal notches, taurodontism of the molar teeth, and short roots that has material basis in homozygous mutation in the SMOC2 gene on chromosome 6q27.

Associated genes (1):
- Smoc2 (SPARC related modular calcium binding 2): implicated via orthology, IEA based on SMOC2 (Hsa)

Identifier: DOID:0070704
Synonyms: atypical dentin dysplasia due to SMOC2 deficiency; DENTIN DYSPLASIA, SHIELDS TYPE I; dentin dysplasia type 1; dentin dysplasia type I; DENTIN DYSPLASIA, TYPE IA; dentin dysplasia type I, with extreme microdontia and misshapen teeth
Parent terms: is a autosomal recessive disease; is a dentin dysplasia
